Organism: Schizosaccharomyces pombe
Source: PomBase single-locus phenotype annotations

Genes whose perturbation gives this phenotype (4):
- cut8 (nuclear proteasome tethering factor Cut8): cut8delta (deletion, cell growth assay) PMID:17178839
- dma1: dma1::ura4+ (disruption, Not assayed or wild type, cell growth assay) PMID:8978687
- dbl1 (protein Dbl1): dbl1delta (deletion, microscopy) PMID:23628481
- rad9 (checkpoint clamp complex protein Rad9): rad9-T225C (amino_acid_mutation, Not assayed or wild type, Other) PMID:17515930

Further genes annotated to more specific terms (39):
cdc10, cdc2, cdc20, cds1, chk1, clr4, ctp1, cut2, dsk1, hus5, mik1, mis4, mrc1, mre11, mus81, pdp1, pol1, rad17, rad4, rad51, rad52, rad54, rad55, rad57, rev1,
rev3, rqh1, set2, skb1, srr1, srs2, ssb1, swi1, swi10, swi2, swi5, swi6, tel1, wee1

Phenotype: normal mitotic DNA damage checkpoint
A cell cycle checkpoint phenotype in which any mitotic DNA damage checkpoint is normal (i.e. indistinguishable from wild type). A DNA damage checkpoint normally regulates progression through the cell cycle in response to DNA damage.
Identifier: FYPO:0001705
Synonyms: normal DNA damage checkpoint during mitotic cell cycle; normal mitotic DNA damage checkpoint activation; normal mitotic DNA damage checkpoint during cellular response to DNA damage; normal mitotic DNA damage checkpoint during vegetative growth
Parent terms: is a normal cellular response to stress during vegetative growth; is a normal mitotic cell cycle checkpoint
Child terms with annotated genes: normal mitotic DNA damage checkpoint during cellular response to ionizing radiation (6); normal mitotic DNA damage checkpoint during cellular response to UV (10); normal S-phase DNA damage checkpoint (23); normal mitotic DNA damage checkpoint during cellular response to methyl methanesulfonate (6); normal mitotic DNA damage checkpoint during cellular response to streptonigrin (1)
